# GOBP_POSITIVE_REGULATION_OF_NATURAL_KILLER_CELL_ACTIVATION

Organism: Homo sapiens
Source: MSigDB 2026.2.Hs, GO biological process

positive regulation of natural killer cell activation

Members (16):
- IL23A (interleukin 23 subunit alpha)
- IL12RB1 (interleukin 12 receptor subunit beta 1)
- FCGR3A (Fc gamma receptor IIIa)
- RASGRP1 (RAS guanyl releasing protein 1)
- MIR130A (microRNA 130a)
- AXL (AXL receptor tyrosine kinase)
- IL23R (interleukin 23 receptor)
- IL12A (interleukin 12A)
- TYROBP (transmembrane immune signaling adaptor TYROBP)
- HLA-E (major histocompatibility complex, class I, E)
- IL12RB2 (interleukin 12 receptor subunit beta 2)
- IL18 (interleukin 18)
- GAS6 (growth arrest specific 6)
- ZBTB1 (zinc finger and BTB domain containing 1)
- IL12B (interleukin 12B)
- FLT3LG (fms related receptor tyrosine kinase 3 ligand)

Exact source: GO:0032816
